Organism: Drosophila melanogaster
Source: TransmiR v3, ChIP-seq

Level 1: binding at a predicted promoter (4):
- dme-mir-970
- dme-mir-4984
- dme-mir-263a
- dme-mir-4977

Transcription factor: esg (escargot)
